# SCF ubiquitin ligase complex

Organism: Homo sapiens
Source: Enrichr library Jensen COMPARTMENTS
Set type: proteins located in a subcellular compartment
Resource: http://compartments.jensenlab.org/

Genes (47):
ABTB3 FBXO6 FBXO44 FBXO27 USP47 ABTB2 FBXL2 FBXO25 FBXL19 BTBD1 FBXW11 FBXL7 BTRC FBXW8 FBXO32 BTBD9 FBXO4 FBXO17 FBXL5 BTBD3 FBXO9 CKS2 FBXL15 FBXO2 RBX1
SKP2 SPOP FBXW4 KBTBD4 BTBD2 SKP1 FBXO39 FBXL3 CKS1B FBXL22 CKS1BP7 RNF7 CCNF FBXO31 CUL1 KLHL11 BTBD6 FBXO7 FBH1 FBXW5 FBXW7 SPOPL
